# Osteoarthritis, Hip

Organism: Homo sapiens
Source: Rat Genome Database disease ontology annotations
Evidence codes: EXP inferred from experiment; IAGP association of genotype and phenotype; IEP expression pattern; ISO sequence orthology

Noninflammatory degenerative disease of the hip joint which usually appears in late middle or old age. It is characterized by growth or maturational disturbances in the femoral neck and head, as well as acetabular dysplasia. A dominant symptom is pain on weight-bearing or motion.

Genes annotated directly (28):
- SMO (smoothened, frizzled class receptor): EXP from CTD PMID:30374069
- COL11A1 (collagen type XI alpha 1 chain): EXP from CTD PMID:30374069
- ADAMTS5 (ADAM metallopeptidase with thrombospondin type 1 motif 5): ISO PMID:22670655
- LTBP3 (latent transforming growth factor beta binding protein 3): EXP from CTD PMID:30374069
- LMX1B (LIM homeobox transcription factor 1 beta): EXP from CTD PMID:30374069
- FILIP1 (filamin A interacting protein 1): EXP from CTD PMID:30374069
- CHADL (chondroadherin like): EXP from CTD PMID:28319091
- COL10A1 (collagen type X alpha 1 chain): ISO PMID:22670655
- FRZB (frizzled related protein): IAGP from ClinVar
- CRHR1 (corticotropin releasing hormone receptor 1): EXP from CTD PMID:30664745
- GHR (growth hormone receptor): IAGP PMID:19864451
- ASPN (asporin): IAGP PMID:15640800; IEP PMID:15640800
- DIABLO (diablo IAP-binding mitochondrial protein): EXP from CTD PMID:30664745
- ESR1 (estrogen receptor 1): IAGP PMID:17419075
- MAPT (microtubule associated protein tau): EXP from CTD PMID:30664745
- MMP13 (matrix metallopeptidase 13): ISO PMID:22670655
- RUNX2 (RUNX family transcription factor 2): EXP from CTD PMID:30374069
- HDAC9 (histone deacetylase 9): EXP from CTD PMID:30374069
- TNC (tenascin C): EXP from CTD PMID:30374069
- ASTN2 (astrotactin 2): EXP from CTD PMID:30374069
- COMP (cartilage oligomeric matrix protein): EXP from CTD PMID:28319091
- IL11 (interleukin 11): EXP from CTD PMID:30374069
- RPL13 (ribosomal protein L13): IAGP from ClinVar PMID:23956136
- COL1A1 (collagen type I alpha 1 chain): IEP PMID:17187661 | susceptibility, IAGP PMID:15880349
- ITIH1 (inter-alpha-trypsin inhibitor heavy chain 1): EXP from CTD PMID:30374069
- IL4R (interleukin 4 receptor): susceptibility, IAGP PMID:14745651
- SMAD3 (SMAD family member 3): EXP from CTD PMID:30374069
- HFE (homeostatic iron regulator): EXP from CTD PMID:30374069

Shown not to apply (2):
- COL1A1 : no association, IAGP PMID:9811048
- IL4R : no association, IAGP PMID:19036616

Identifier: DOID:9006041
Synonyms: Coxarthrosis; Osteoarthritis Of Hip; Osteoarthritis Of Hips
Parent terms: is a osteoarthritis
